Term: mesenchymal stem cell
Species: Homo sapiens
Database: TISSUES (Jensen lab), knowledge channel; confidence from 1 to 5
Description: A special adult stem cell, which is a multipotent stem cell, that can be found in bone marrow and can produce all cell types of bone, cartilage, fat, blood, and connective tissues.
Identifier: BTO:0003298
Parent terms: is a adult stem cell
Aspect: BrendaTissueOBO

Genes annotated directly: confidence 4, UniProtKB-RC (5):
EMILIN3, NGRN, THEM6, ZNF17, ZNF470
